Organism: Drosophila melanogaster
Source: FlyBase phenotype annotations (phenotypic class, or the anatomical structure affected)

Genes whose perturbation gives this phenotype (1):
- wg (wingless): wg<l-17> (dorsal) PMID:11076769

Phenotype: embryonic/larval somatic muscle
